regulation of bile acid biosynthetic process
Homo sapiens, Harmonizome dataset GO Biological Process Annotations 2023

Any process that modulates the frequency, rate or extent of the chemical reactions and pathways resulting in the formation of bile acids. (Gene Ontology, GO_0070857)

Link: http://amigo.geneontology.org/amigo/term/GO_0070857
Set type: biological process
Association: gene-biological process associations from curated gene annotations
Measurement: association by literature curation

Genes (10):
- CYP7A1 (cytochrome P450 family 7 subfamily A member 1)
- NR1D1 (nuclear receptor subfamily 1 group D member 1)
- GUCY2C (guanylate cyclase 2C)
- PROX1 (prospero homeobox 1)
- SIRT1 (sirtuin 1)
- CES1 (carboxylesterase 1)
- FGF19 (fibroblast growth factor 19)
- NR1H4 (nuclear receptor subfamily 1 group H member 4)
- FGFR4 (fibroblast growth factor receptor 4)
- STARD4 (StAR related lipid transfer domain containing 4)
